Organism: Homo sapiens
Source: Enrichr library PhenGenI Association 2021
Set type: genes mapped to variants associated with a trait
Resource: https://www.ncbi.nlm.nih.gov/gap/phegeni

Genes (41):
ACTR3, AIPL1, BTF3P14, CDC42P6, DSCR4, EFNA5, EPS15P1, FBXL17, FIGN, HMGB1P29, ITPR1, KCNJ6, KLHL29, KRT18P16, LINC01191, MCM10, MRPL42P4, NFIA, OLMALINC, OTOR, PCBP3, PCSK2, PGBD4P8, PPARGC1A, PRKACB,
RNA5SP102, RNA5SP87, RPS26P13, RPS27P22, SCD, SLC19A1, SMARCE1P2, SOX5, SREBF2, TBX18, TFDP1P1, TMEM132D, TMPRSS9, TNFRSF11B, TTLL7, YWHAZP2

Gene set: Compliance
